GO term: histone H3K9 methyltransferase activity
Species: Mus musculus
Database: Gene Ontology annotations
Description: Catalysis of the reaction: S-adenosyl-L-methionine + histone H3 L-lysine (position 9) = S-adenosyl-L-homocysteine + histone H3 N6-methyl-L-lysine (position 9). This reaction is the addition of up to three methyl groups to the lysine residue at position 9 of the histone H3 protein.
Identifier: GO:0046974
Synonyms: histone H3K9 methylase activity; histone lysine N-methyltransferase activity (H3-K9 specific); histone methylase activity (H3-K9 specific); histone methyltransferase activity (H3-K9 specific); histone-H3K9 methyltransferase activity
Parent terms: is a protein-lysine N-methyltransferase activity; is a histone H3 methyltransferase activity
Child terms with annotated genes: histone H3K9 dimethyltransferase activity (2); histone H3K9me2 methyltransferase activity (5); histone H3K9 monomethyltransferase activity (6); histone H3K9 trimethyltransferase activity (6)
Aspect: molecular function
Evidence codes: EXP inferred from experiment; IBA biological aspect of ancestor; IDA direct assay; IEA electronic annotation; IGI genetic interaction; IMP mutant phenotype; ISO sequence orthology; ISS sequence or structural similarity; NAS non-traceable author statement

Genes annotated directly (12):
- Setd5 (SET domain containing 5): enables, IDA PMID:22939622
- Setdb1 (SET domain, bifurcated 1): enables, IDA PMID:11791185; IMP PMID:22079090; IDA PMID:22939622; IBA; 1 more
- Suv39h1 (suppressor of variegation 3-9 1): enables, IDA PMID:10949293; IGI with Suv39h2 PMID:15788566; IDA PMID:18004385; IDA PMID:23509280; 5 more
- Mecom (MDS1 and EVI1 complex locus): enables, IDA PMID:22939622
- Prdm2 (PR domain containing 2, with ZNF domain): enables, IEA; ISO
- Setdb2 (SET domain, bifurcated 2): enables, ISS; IBA; IEA; ISO
- Ash1l (ASH1 like histone lysine methyltransferase): enables, IDA PMID:22939622
- Suv39h2 (suppressor of variegation 3-9 2): enables, IGI with Suv39h1 PMID:15788566; IEA; IBA; ISO
- Ehmt2 (euchromatic histone lysine N-methyltransferase 2): enables, IDA PMID:15774718; IMP PMID:15788566; IMP PMID:17212651; IMP PMID:17599069; 4 more
- Prdm8 (PR domain containing 8): enables, IDA PMID:19646955
- Ehmt1 (euchromatic histone methyltransferase 1): enables, IDA PMID:15774718; IMP PMID:18818694; IEA; IBA; 1 more
- Prdm16 (PR domain containing 16): enables, IDA PMID:22939622; IEA

Complexes and other annotated entities (1):
- eNoSc complex: enables, NAS PMID:18485871

Further genes annotated to more specific terms (1):
Prdm9
